Organism: Homo sapiens
Source: Human Phenotype Ontology gene annotations
Further genes annotated only to more specific terms: 335

Genes with this phenotype in their diseases (37):
- ABCB1 (ATP binding cassette subfamily B member 1): ENCEPHALOPATHY, ACUTE TRANSIENT (OMIM:620950, 2/2)
- ACAT1 (acetyl-CoA acetyltransferase 1): Beta-ketothiolase deficiency (ORPHA:134, frequent)
- ATP1A3 (ATPase Na+/K+ transporting subunit alpha 3): cerebellar ataxia-areflexia-pes cavus-optic atrophy-sensorineural hearing loss syndrome (OMIM:601338, 1/1)
- CASR (calcium sensing receptor): Autosomal dominant hypocalcemia (ORPHA:428, occasional)
- CST3 (cystatin C): autosomal dominant adult-onset leukodystrophy without amyloid angiopathy (OMIM:621214, 5/15)
- FBP1 (fructose-bisphosphatase 1): Fructose-1,6-bisphosphatase deficiency (ORPHA:348, occasional)
- GNA11 (G protein subunit alpha 11): Autosomal dominant hypocalcemia (ORPHA:428, occasional)
- HLA-B (major histocompatibility complex, class I, B): Takayasu arteritis (ORPHA:3287, occasional)
- IL12B (interleukin 12B): Takayasu arteritis (ORPHA:3287, occasional)
- IRAK1 (interleukin 1 receptor associated kinase 1): Pediatric systemic lupus erythematosus (ORPHA:93552, occasional)
- MEN1 (menin 1): Insulinoma (ORPHA:97279, frequent)
- MLX (MAX dimerization protein MLX): Takayasu arteritis (ORPHA:3287, occasional)
- MT-CO1 (mitochondrially encoded cytochrome c oxidase I): MELAS (ORPHA:550, occasional)
- MT-CO2 (mitochondrially encoded cytochrome c oxidase II): MELAS (ORPHA:550, occasional)
- MT-CO3 (mitochondrially encoded cytochrome c oxidase III): MELAS (ORPHA:550, occasional)
- MT-ND1 (mitochondrially encoded NADH dehydrogenase 1): MELAS (ORPHA:550, occasional)
- MT-ND4 (mitochondrially encoded NADH dehydrogenase 4): MELAS (ORPHA:550, occasional)
- MT-ND5 (mitochondrially encoded NADH dehydrogenase 5): MELAS (ORPHA:550, occasional)
- MT-ND6 (mitochondrially encoded NADH dehydrogenase 6): MELAS (ORPHA:550, occasional)
- MT-TF (mitochondrially encoded tRNA phenylalanine): MELAS (ORPHA:550, occasional)
- MT-TH (mitochondrially encoded tRNA histidine): MELAS (ORPHA:550, occasional)
- MT-TL1 (mitochondrially encoded tRNA leucine 1 (UUA/G)): MELAS (ORPHA:550, occasional)
- MT-TQ (mitochondrially encoded tRNA glutamine): MELAS (ORPHA:550, occasional)
- MT-TS1 (mitochondrially encoded tRNA serine 1 (UCN)): MELAS (ORPHA:550, occasional)
- MT-TS2 (mitochondrially encoded tRNA serine 2 (AGU/C)): MELAS (ORPHA:550, occasional)
- MT-TW (mitochondrially encoded tRNA tryptophan): MELAS (ORPHA:550, occasional)
- MYD88 (MYD88 innate immune signal transduction adaptor): Waldenström macroglobulinemia (ORPHA:33226, occasional)
- SAT1 (spermidine/spermine N1-acetyltransferase 1): Pediatric systemic lupus erythematosus (ORPHA:93552, occasional)
- SMARCB1 (SWI/SNF related BAF chromatin remodeling complex subunit B1): Atypical teratoid rhabdoid tumor (ORPHA:99966, frequent)
- SPP1 (secreted phosphoprotein 1): Pediatric systemic lupus erythematosus (ORPHA:93552, occasional)
- STAT4 (signal transducer and activator of transcription 4): Pediatric systemic lupus erythematosus (ORPHA:93552, occasional)
- TBK1 (TANK binding kinase 1): Herpes simplex virus encephalitis (ORPHA:1930, very frequent)
- TICAM1 (TIR domain containing adaptor molecule 1): Herpes simplex virus encephalitis (ORPHA:1930, very frequent)
- TLR3 (toll like receptor 3): Herpes simplex virus encephalitis (ORPHA:1930, very frequent)
- TRAF3 (TNF receptor associated factor 3): Herpes simplex virus encephalitis (ORPHA:1930, very frequent)
- UNC93B1 (unc-93B1 regulator of TLR signaling): Herpes simplex virus encephalitis (ORPHA:1930, very frequent)
- YY1 (YY1 transcription factor): Insulinoma (ORPHA:97279, frequent)

Phenotype: Reduced consciousness
Abnormally diminished level of attention, responsiveness, or wakefulness.
Identifier: HP:0004372
Synonyms: Disturbances of consciousness; Lowered consciousness; Reduced consciousness/confusion
Parent terms: is a Abnormality of mental function
Child terms with annotated genes: Coma (106); Excessive daytime somnolence (98); Drowsiness (35); Fluctuations in consciousness (21); Loss of consciousness (160); Vegetative state (13); Decreased vigilance (8)
